Organism: Rattus norvegicus
Source: Gene Ontology annotations
Aspect: biological process
Evidence codes: ISO sequence orthology

Genes annotated directly (2):
- Dll4 (delta like canonical Notch ligand 4): involved in, ISO
- Rbpj (recombination signal binding protein for immunoglobulin kappa J region): involved in, ISO

GO term: blood vessel lumenization
The process in which a developing blood vessel forms an endothelial lumen through which blood will flow.
Identifier: GO:0072554
Parent terms: is a endothelial tube morphogenesis; part of blood vessel morphogenesis
